Transcription factor: ZNF808 (zinc finger protein 808)
Species: Homo sapiens
Database: ChEA3 tissue library, innate immunity
Content: genes co-expressed with the factor in samples of this tissue

Co-expressed genes (300):
SIRT5 ATP5PDP4 NCOA3 ZNF528 PIBF1 VTI1A BIRC6 KDM5A ZNF573 CC2D2B RAB11FIP1P1 TBCK SLC30A6 TRAPPC8 MOB1A ACAP2 SCAF11 ZNF736 RP11-392O18.2 DMXL1 EFCAB13 SMG1P1 SETX RP11-758G22.2 RP11-1070B7.3
BLOC1S5 ZNF124 CTD-2245F17.3 MIS18BP1 ZNF552 ROCK1 CEP295 AL109923.1 TRMT1L EIF4EP1 ABHD18 ZNF841 LPP WDR7 LONP2 MTRNR2L12 INIP PPIP5K2 RP5-1099D15.1 RP11-248J23.7 FAM114A2 LL0XNC01-221F2.2 ZNF655 AC069063.2 AP1B1P1
RP11-130L8.3 AC009237.8 RP11-152C15.1 ANKRD44 AQR ITPR1 RP11-239C9.1 ODCP SLC30A8 ZNF619 RP11-244H3.4 UBR2 ZNF37A VMAC PUS7L RP11-417N10.3 RP11-809N8.5 N4BP2L2 RP11-349G13.3 DTWD2 KRTAP9-6 NECAP1 RP11-708L7.9 OSTCP8 MRPL49P1
GAPVD1 SMG1P3 TAOK3 RP11-641C17.3 RP11-624D20.1 COX6CP17 BDP1P ZNF100 UGGT1 RP11-479O9.3 RP11-1275J23.3 ATP11B CBLL2 NDUFA5P11 RP11-449H3.3 SNRPGP5 RPL34P22 BMS1P4 RNF207 DLAT TRMT2B RP11-180P8.5 BNIP2 GTSF1L RP11-1006G14.3
MAGEA8 HMBOX1 MTRF1 RP11-536P16.5 ELMO2P1 NUFIP2 OR7E102P MRPS18BP2 AP3M1 CTD-2331H12.8 RP11-639F1.3 DOCK11 RP11-116B19.2 TRAPPC11 TOR1AIP2 RBPJP6 ZNF80 RP11-252A24.2 CCDC66 SFT2D2 RPS3AP33 TDRD15 RP11-763B22.11 RREB1 CTD-2562G15.2
WDR55 ARFGEF2 REST AC008427.2 TUT7 ZNF611 POLK CEP192 TMEM225 INTS6 RP11-54F2.1 SLC33A1 SEPSECS RP1-300I2.2 PIK3CG SCAND2P ZNF788P RP11-401E9.3 AC074019.2 RP11-298C3.2 GRK6P1 CNOT6L IGLV1-44 MBP RP4-809F4.1
RFTN1P1 ZNF44 DPP8 AC024560.3 AP5M1 ZNF765 HMGN2P31 UTP6 SPG11 NIN ZNF562 RP11-225N10.3 TNPO3 LINGO4 HELB SERAC1 SLC60A2 ATP9B TUBA3D ZNF525 SLC12A6 MBNL1 RP11-458D21.5 ATM SCFD1
FAM185A RNF125 TUFMP1 WAPL NAP1L4P1 AFTPH PRPF40A SEC31A GRK3 TPP2 PRKAG3 PEX13 ZNF225 AC092610.12 ZNF879 IDE CDC40 LINC01347 RP11-274B21.1 MRE11 ZNF141 ZNF106 UEVLD RP11-665C16.1 PIK3C3
POFUT3 EZH1 ZNF518A NCKAP1L RP11-40A7.2 CFAP57 VCPIP1 MBNL2 ZNF123P VAMP7 STEEP1 ZNF681 TAF8 RP11-504P24.3 PRKD3 ZNF19 KRT8P15 RP11-10L12.2 UBE2W ALPK1 FGD4 ATAD2B ATP6V0A2 SNX14 CASS4
RP11-506B6.7 MTRNR2L1 AC006539.2 GLE1 RNF41 ASXL2 CNOT2 CARD8 LINS1 CACUL1 GDAP2 PPP6R3 PTPRE AKAP13 RP11-219G10.1 ZNF800 ZNF805 SP1 CASP8 DOCK5 ABRA UBE4A CRACR2A UHMK1 VPS54
WASH5P GNL3L TLCD4-RWDD3 ATE1 DNAJC13 PMS2P3 OSTCP1 STK4 VPS13C PPIAP16 PHACTR2 PDE3B ZNF717 RC3H1 RINL RP11-55J15.2 SLC36A3 DDI2 ADAT1 TFB1M DNAJB14 PIAS1 MAP3K1 TRAJ60 TAS2R18P
COX18 RPL5P4 MTRNR2L8 FAABTP RP11-65E22.2 LCP1 AC016753.1 KCTD18 ZNF169 PPARA SPDYE5 RNF6 POLR2J3 PTPN22 MPV17L L3HYPDH TIRAP BKGD LY75-CD302 TAS2R13 AC069513.1 ZNF845 IQGAP1 ACTR3C AP4E1
